Set: TG(18:3(6Z,9Z,12Z)/18:1(11Z)/22:5(7Z,10Z,13Z,16Z,19Z))
Species: Homo sapiens
Database: Harmonizome dataset HMDB Metabolites of Enzymes
Link: http://www.hmdb.ca/metabolites/HMDB52982
Set type: metabolite
Association: protein-metabolite associations by manual literature curation
Measurement: association by literature curation

Genes (34):
- APOA1 (apolipoprotein A1)
- APOA4 (apolipoprotein A4)
- APOA5 (apolipoprotein A5)
- APOB (apolipoprotein B)
- APOC3 (apolipoprotein C3)
- APOE (apolipoprotein E)
- CD36 (CD36 molecule (CD36 blood group))
- CEL (carboxyl ester lipase)
- CES1 (carboxylesterase 1)
- CETP (cholesteryl ester transfer protein)
- CPT1A (carnitine palmitoyltransferase 1A)
- CPT1B (carnitine palmitoyltransferase 1B)
- CPT2 (carnitine palmitoyltransferase 2)
- DGAT1 (diacylglycerol O-acyltransferase 1)
- DGAT2 (diacylglycerol O-acyltransferase 2)
- LIPA (lipase A, lysosomal acid type)
- LIPC (lipase C, hepatic type)
- LIPE (lipase E, hormone sensitive type)
- LIPF (lipase F, gastric type)
- LIPG (lipase G, endothelial type)
- LPL (lipoprotein lipase)
- MGLL (monoglyceride lipase)
- MOGAT1 (monoacylglycerol O-acyltransferase 1)
- MOGAT2 (monoacylglycerol O-acyltransferase 2)
- MOGAT3 (monoacylglycerol O-acyltransferase 3)
- MTTP (microsomal triglyceride transfer protein)
- P4HB (prolyl 4-hydroxylase subunit beta)
- PLB1 (phospholipase B1)
- PNLIP (pancreatic lipase)
- PNLIPRP1 (pancreatic lipase related protein 1)
- PNLIPRP2 (pancreatic lipase related protein 2 (gene/pseudogene))
- PNPLA3 (patatin like domain 3, 1-acylglycerol-3-phosphate O-acyltransferase)
- PNPLA4 (patatin like domain 4, phospholipase and triacylglycerol lipase)
- SLC27A1 (solute carrier family 27 member 1)
